Organism: Homo sapiens
Source: Gene Ontology annotations
Aspect: biological process
Evidence codes: IDA direct assay; IMP mutant phenotype; TAS traceable author statement

Genes annotated directly (5):
- CDC14B (cell division cycle 14B): involved in, IMP PMID:18662541
- CDC20 (cell division cycle 20): involved in, IDA PMID:11459826
- FZR1 (fizzy and cell division cycle 20 related 1): involved in, IDA PMID:11459826
- UBE2C (ubiquitin conjugating enzyme E2 C): involved in, TAS PMID:17443180
- UBE2S (ubiquitin conjugating enzyme E2 S): involved in, IDA PMID:19820702; IDA PMID:19822757

GO term: positive regulation of ubiquitin protein ligase activity
Any process that activates or increases the frequency, rate or extent of ubiquitin protein ligase activity.
Identifier: GO:1904668
Synonyms: positive regulation of protein ubiquitination activity; up regulation of protein ubiquitination activity; up regulation of ubiquitin ligase activity; up regulation of ubiquitin protein ligase activity; up-regulation of protein ubiquitination activity; up-regulation of ubiquitin ligase activity
Parent terms: is a positive regulation of ubiquitin-protein transferase activity; is a regulation of ubiquitin protein ligase activity
